Phenotype: skin detachment
Species: Mus musculus
Database: Mouse Genome Informatics, Mammalian Phenotype annotations of single-gene genotypes
Description: loss of sections of skin either spontaneously or after gentle handling
Identifier: MP:0009827
Synonyms: detached skin; skin sloughing
Parent terms: is a abnormal skin appearance

Genes whose perturbation gives this phenotype (5):
- Ahdc1 (AT hook, DNA binding motif, containing 1): Ahdc1<em#Oro>/? PMID:35585237
- Lamc2 (laminin, gamma 2): Lamc2<jeb>/Lamc2<jeb> PMID:20336083
- Plec (plectin): Plec<tm1Gwi>/Plec<tm1Gwi> PMID:9389647; Plec<tm2Gwi>/Plec<tm2Gwi> PMID:9389647
- Rab23 (RAB23, member RAS oncogene family): Rab23<opb>/Rab23<opb> PMID:9250866
- Zfp469 (zinc finger protein 469): Zfp469<em1Chms>/Zfp469<em1Chms> PMID:34368841
